microRNA set: Highly expressed in Fibroblast periodontal ligament fetal
Species: Rattus norvegicus
Database: miEAA, Cellular miRNAome Highly expressed mature

microRNAs (9):
- rno-miR-125b-5p
- rno-miR-100-5p
- rno-miR-21-5p
- rno-miR-99b-5p
- rno-let-7f-5p
- rno-miR-92a-3p
- rno-miR-222-3p
- rno-let-7c-5p
- rno-miR-22-3p
